Organism: Homo sapiens
Source: ChEA3 tissue library, upper GI
Content: genes co-expressed with the factor in samples of this tissue

Co-expressed genes (300):
GAD1, IAPP, ANKRD26P3, ARHGAP30, RP6-159A1.2, RP11-364B14.3, CATSPERQ, AP000275.65, KCNA3, FAM185BP, ACTL6B, GAPDHP64, RP11-766F14.2, ZSWIM5, WEE1, RP11-366L18.1, RPL18AP3, AC012671.2, CFAP144P1, RP3-347M6.1, RP11-420H19.3, RPS20P24, PPIAL4A, RP11-241F15.10, POTEB3,
RP11-404O13.4, RP11-306I1.1, ZPLD1, SNRPGP15, FAM153A, PLCH1, RP6-218J18.2, KIAA0319L, RP11-163O19.16, SLC10A4, LGALS14, C19orf25, XBP1, RILP, RP11-133K1.1, CRYBB3, IGSF6, SPMIP4, DSC2, FGFR3, TRIM33, PCDHGB9P, RPS4XP23, FAM238B, CACNA2D3,
FAM120B, CERT1, TNFRSF25, DTNB, FCRL1, ZSCAN18, SNX9, LIN28B, DALRD3, SLK, BTG3P1, SCEL, CRISP3, EMP1, RP11-680E19.1, SPINK5, GBP6, FAM135A, PCDHA12, TTC9B, TEKT2, PRSS54, GORAB, BDH1, CAPNS1P1,
UBE3AP2, AC010677.5, EEF1B2P7, PRH1-PRR4, BCAP31P1, ANXA1, CCNJ, MON1B, CAPN14, ADM2, ZXDC, IL18, RPS10P20, WNT5B, SNX18P23, PACRGL, ADH7, FLRT1, SH2D1B, ATP6AP1, SERPINB13, HSPE1P18, MPP3, RAB10, N4BP3,
EHF, CYP4Z2P, EID2, SAMD9, HERPUD2, NUP58, MUC12, IKZF2, C16orf86, CELA2A, CYP4F35P, RP11-371A22.1, PRTG, CD207, BMP8A, A2ML1, MNX1, EPS15L1, RP11-689E3.2, CAST, RTCA, KRT4, SERPINB12, TMED8, IL36R,
PPL, IVL, SNX18P4, TCEAL7, CRYBG1, TRPV4, ANAPC4, GRHL1, XKR4, ANKRD20A11P, PGAP3, CCDC200, MYO19, RIMS3, RHOT1P1, MTCO3P29, RP11-50D9.4, TOP6BL, KRT13, FBXO42, KRT78, WDCP, PNMA1, MXD1, OR7E62P,
RP4-592A1.2, TMPRSS11E, BLZF1, RP3-455J7.3, TECPR2, RAD50, CD1A, MLC1, TSC22D2, ELF2, RPL7L1P12, ARK2N, TGM3, TCEA1P2, DENND2C, DSG3, HPS5, UPK3BL1, TNNT3, CRIPTOP5, ARL4AP1, GSDMC, RP11-380I10.2, RP11-317F20.2, TMPRSS11B,
RP11-667K14.8, YRDCP1, BNIP3P39, AC018463.5, MTIF2, LRRC37A7P, RYK, RP11-602M11.4, SERPINB3, RP11-56B16.1, XXBAC-BPG118E17.10, CRNN, NUDT16, RP11-686D22.3, RP11-438N5.4, HECTD1, TCF7L2, STRA6, SLC22A15, ESRP2, TTC9, S100A9, SYK, TTLL5, CD9,
AC066692.3, MTDH, POLE4, FLG, PRPF38B, DSG1, SERPINB1, DSC3, ZNF547, MPHOSPH10, LRRC37A9P, AACSP1, ACTR6, PFN1P8, GLULP5, ILDR1, WSB1, WAPL, RP11-378J18.10, SYCP1, PELI1, IMP3, SERPINB10, MYO5C, SLAMF6P1,
BCAP31P2, RPL23AP19, SERPINB11, S100A14, CCDC186, HAUS7, NCOA6, KLF3, SLC35H1, SNX18, THAP12P7, RP11-144O23.22, RNF121, TMEM161A, EXOC3, TYR, SYT1, BCORL1, SEMA4B, WAC, PLD2, FKBP15, IGSF10, AC011380.8, KHDRBS2,
CSTA, ZCRB1, TWF1, NCLN, RP11-1281K21.3, TAX1BP1, TPT1P6, RHBDF2, ARL8B, NPEPPS, STX10, DSP, VPS33A, POLR3G, ECPAS, CMAS, WDR35, C11orf98, ABLIM1, PARD6A, HACL2, TMEM8B, NPHP4, GOLGA4, RP11-603K19.1,
FCF1P1, ZDHHC11B, TRIM29, GET3, PCM1, POLG2, CNKSR1, VN1R21P, RP11-360D2.2, VDAC3, CH25H, RHCG, FBXO39, DGKA, RP11-117N2.2, FTH1P2, L3MBTL4, RP11-397J20.1, ENO1P3, GJB2, PABPC1P13, ADGRF4, AGPAT3, MTCO1P1, METTL2A

Transcription factor: NFE2L2 (NFE2 like bZIP transcription factor 2)
